Relations of Homo sapiens LY6G6C in MSigDB transcription factor motif sets, through Pathway Commons

LY6G6C has its expression controlled by BACH1; BACH2; JUN; MAZ; PAX4; TCF3; ZEB1.